intermediate stratum of r5BM
Mus musculus, Enrichr library Allen Brain Atlas

Set type: genes expressed above or below the brain average in a brain structure
Resource: http://www.brain-map.org/

Up-regulated or higher (301):
A1bg, Abcc2, Abcd3, Acot8, Adamdec1, Adamtsl2, Agpat3, Agr3, Aicda, Aldh16a1, Alpk2, Ankrd55, Anln, Antkmt, Ap3s2, Apcs, Armcx5, Artn, Atg5, Atp1b4, Atp8b1, Aurkb, Aurkc, Avl9, B3gnt8,
Baz2b, Bcl10, Bdkrb2, Bmp8a, C10ORF11, C10ORF88, C12ORF65, C1ORF115, C1ORF74, C2ORF72, C4ORF22, C6ORF15, Ca13, Cacng1, Calhm4, Capza3, Card9, Casp8ap2, Ccdc127, Ccl25, Ccne2, Ccs, Cdca7, Cdhr3, Cdkn2b,
Cenpq, Chaf1b, Cldn12, Clybl, Coq7, Crygd, Cstb, Ctrl, Cyp2s1, Cysltr1, Cyth2, Dennd2c, Dmbt1, Dnlz, Dppa4, Dsc2, Dtd1, Dynlt4, Edem1, Edil3, Egf, Elf4, Elovl1, Emd, Emilin3,
Eml2, Enkur, Epcam, Ermp1, Esrrb, Etnk2, Exog, Fam124b, Fam170a, Fam170b, Fan1, Fbxo17, Fbxo40, Fcgr2b, Fgf15, Fggy, Folr2, Frrs1, Frs3, Galm, Galntl5, Galr1, Gcsh, Gfpt2, Gfral,
Gjb1, Gkap1, Gmps, Gpha2, Gpr37, Grem2, Grik4, Gstm1, Gsx2, Gtse1, Hcrtr2, Hhat, Hif1an, Hlx, Hmmr, Hmox1, Hoxb13, Hrh1, Hsd17b2, Hspg2, Dap, Ifnk, Impa2, Impg1, Itgad,
Kcnj16, KIAA1324L, Klhl15, Klhl32, Krt40, Lcorl, Lctl, Lhx5, Lif, Lipa, Lmx1b, LOC101928991, Lrp2bp, Lrrc27, Lrrc49, Ltc4s, M6pr, Bap1, Mcm3, Med8, Mgp, Mkks, Mmel1, Mmp10, Mnat1,
Mocs3, Mpp4, Mpzl2, Mrps11, Msto1, Mthfsd, Mtrr, Mybphl, Myh7, Myom3, Naa50, Ncoa4, Ndufaf2, Ngfr, Nhlh1, Nhlrc1, Ninl, Nlrx1, Nme5, Nod2, Nodal, Myc, Nsun4, Nxph2, Oasl2,
Ocm, Odf4, Optn, Or10j5, Or2b11, Or4q3, Or52d1, Ostn, Otor, Otos, Otx1, Palb2, Parp2, Pcdhac1, Pcdhga2, Pcdhga3, Pdcd10, Pdgfrl, Pdik1l, Pdlim2, Pex14, Pglyrp2, PIH1D3, Pilrb1, Pirt,
Pkmyt1, Plac8, Polm, Pon3, Pou2af3, Ppcs, Ppip5k2, Prss56, Psmg2, Ptpn18, Qprt, Rab30, Rbm27, Rbm4b, Rcbtb2, Rel, Rgs2, Rhag, Rnf115, Rnf128, Rnf222, Rnf41, Ryk, S100b, Sack1h,
Scnn1g, Sec16b, Sec24a, Selenbp1, Sell, Serpina11, Sfrp2, Spp1, Sgpp1, Sh3bgrl2, Shcbp1, Slamf1, Slc12a3, Slc16a3, Slc25a31, Slc26a5, Slc28a3, Slc35h1, Slc36a4, Slc38a4, Slc45a3, Smtnl2, Snx6, Sord, Spint4, Spns3,
Stard10, Stk24, Stk3, Taf13, Taok2, TAS2R41, TAS2R7, Tbc1d2b, Tbx21, Tbxas1, Tfpi, Thtpa, Thumpd1, Thumpd2, Tjp3, Tll1, Tm7sf2, Tmcc2, Tmco1, Tmed1, Tmem17, Tmem190, Tmprss11a, Tmprss12, Tnfsf15,
Tph2, Traf3, Traf5, Traf7, Trim14, Trim55, Trim8, Tsfm, Tshb, Tshz2, Ttc23l, Ube2i, Upf2, Upk1b, Usp42, Wnt7b, Yars1, Zcwpw1, Zdhhc12, Zfp2, Zfp217, Zfp503, ZNF384, Zscan29, Zswim7

Down-regulated or lower (300):
Abcd1, Acbd7, Acsm5, Agbl5, Agrp, Ajap1, AKR1C4, Anpep, Apoh, Por, Arhgap33, Arhgdib, Arl13b, Arl15, Atp4b, Atp6v1e2, Atp7a, B9d1, Best1, C10ORF90, C15ORF40, C1ORF111, C2cd2l, C2ORF80, C4ORF29,
C8a, C9ORF142, C9ORF78, Cacna1g, Camk2a, Capn10, Cbln1, Cbx4, Ccdc17, Ccdc57, Ccdc68, Ccdc82, Cd200r1l, Cd3d, Cd47, Cd6, Cdc42bpa, Cdc42se1, Cdca2, Cdx1, Celf2, Celf3, Cenpe, Chtf8, Cited2,
Clrn1, Col7a1, Cse1l, Cspg4, Ctxn1, CXORF57, Cyb561, Dab2, Dbf4, Dkc1, Dlk2, Dmrt1, Doc2b, Dock2, DYNLT1, Ednrb, Egfl7, Elmod2, Epc2, Erbin, Exoc3l2, Eya1, Fabp7, Fads2, Fam98a,
Fcmr, Fgfbp1, Flt3l, Fmod, Foxs1, Frem1, Fxyd3, Gcm2, Gfra2, Ggh, Gja4, Gna15, Gnb4, Gpr146, Gpr39, Gpr83, Gpsm1, Gramd4, Grxcr1, Hdgfl3, Hk2, Hnrnpa2b1, Hnrnpm, Hpd, Hpgd,
Hrh3, Hs2st1, Id4, Igfbp5, Igsf9, Il18, Il23a, Il36g, Il5ra, Il9r, Irak1bp1, Itgal, Itm2c, Itprip, Itpripl1, Izumo3, Jph2, Kcne5, Kctd13, Kif11, Kif24, Klhl28, Klk12, Ky, Ldha,
Ldlrad3, Leng8, Lingo3, Lman1, LOC101928761, Lrrc58, Ltbp2, Malt1, Man2c1, Maoa, Map3k14, Map3k15, Mgat4c, Mmd, Mmp20, Moxd1, Mpv17l2, Mrpl14, Mst1r, Nmi, Narf, Nat14, Nccrp1, Nckap1l, Ndc80,
Ndufb11, Nnat, Npffr2, Npl, Nppc, Npr3, Npy1r, Nudt13, Nup35, Nup50, Or10p1, Or1q1, Orc4, Osgep, Pcdh20, Pcdh8, Pcdhga9, Pck2, Pcsk1, Pdxp, Pelp1, Pf4, Pfkfb4, Piga, Pigs,
Pik3r6, Pkhd1l1, Pkib, Plek, Plekhh2, Plxnb2, Pole, Popdc1, Postn, Ppp1r17, Prkcg, Prkg1, Prm3, Pros1, Prr23a1, Prrg1, Psip1, Psmb8, Psme2, Ptpn2, Qrfpr, Rab17, Rac3, Rad9b, Rapgefl1,
Rarres1, Raver2, Rbm12, Rccd1, Rdh5, Rfc5, Rgs9, Rims3, Rnf25, Rnf5, Rnft1, Rtbdn, S100a8, Sack1a, Samd14, Sarnp, Sash1, Saxo2, Saxo6, Scn3a, Scn9a, Sdc3, Septin12, Sf3b3, Sfpq,
Sgms2, Shisa7, Rfc1, Slc2a9, Slc30a2, Slc66a1, Slc7a11, Smad9, Smarca1, Smarcad1, Sntn, Sorcs2, Sox30, Spag8, Spata21, Spint2, Srd5a2, Sstr1, Stk32b, Styk1, Sugp2, Suz12, Sycp1, Tac1, Taf8,
Tas2r131, Tbc1d20, Tbccd1, Tbx19, Tdrd6, Tesk2, Tfap2b, Timp3, Tm9sf1, Tmem121b, Tmem196, Tmem229a, Tmem86a, Tnfrsf18, Tnfrsf1a, Tram1, Trem2, Trim40, Trp53i11, Trpa1, Trpc6, Tsnaxip1, Ttc22, Unc13b, Unk,
Upk1a, Usp26, Usp30, Ust, Utp23, Vegfc, Vwa5b1, Wdr19, Xkr4, Xrcc1, Zbtb37, Zbtb8b, Zc3h12d, Zcchc24, Zfp14, Zfp287, Zfp335, Zfp467, Zfp629, Zgpat, Zmat1, Zmynd10, ZNF483, ZNF606, ZNF777
